Organism: Homo sapiens
Source: MSigDB 2026.2.Hs, Reactome pathways

Members (18):
B3GALNT2 B4GAT1 CHST10 CRPPA DAG1 FKRP FKTN LARGE1 LARGE2 MGAT5B POMGNT1 POMGNT2 POMK POMT1 POMT2 RXYLT1 SLC35A1 SLC35A4

Set: REACTOME_DAG1_GLYCOSYLATIONS
DAG1 glycosylations
Exact source: R-HSA-8931838
